Relations of Homo sapiens ZNF721 in curated interaction databases, through Pathway Commons

ZNF721 interacts with FMR1 (IntAct) [PMID 31413325]; KLF8 (IntAct/BioGRID) [PMID 35140242]; PLEC (IntAct/BioGRID) [PMID 30021884]; TNIP2 (BioGRID) [PMID 27609421]; TPR (IntAct/BioGRID) [PMID 30021884]; TRIM28 (IntAct/BioGRID) [PMID 28514442, 33961781]; VIRMA (BioGRID) [PMID 29507755]; ZNF467 (BioGRID) [PMID 33961781].